# GMDS

Organism: Homo sapiens
Source: miEAA, miRTarBase mature

microRNAs (28):
- hsa-miR-1231
- hsa-miR-1307-3p
- hsa-miR-1908-5p
- hsa-miR-218-5p
- hsa-miR-302c-5p
- hsa-miR-3128
- hsa-miR-3143
- hsa-miR-3150a-5p
- hsa-miR-3150b-5p
- hsa-miR-3180
- hsa-miR-3180-3p
- hsa-miR-3196
- hsa-miR-3622a-5p
- hsa-miR-3622b-5p
- hsa-miR-4423-3p
- hsa-miR-4720-5p
- hsa-miR-4799-3p
- hsa-miR-4803
- hsa-miR-496
- hsa-miR-5582-5p
- hsa-miR-5588-5p
- hsa-miR-654-3p
- hsa-miR-663a
- hsa-miR-6787-5p
- hsa-miR-6812-3p
- hsa-miR-6816-5p
- hsa-miR-6868-5p
- hsa-miR-744-5p
